# rectal neoplasm

Organism: Homo sapiens
Source: Harmonizome dataset DISEASES Text-mining Gene-Disease Association Evidence Scores
Set type: disease
Association: gene-disease associations from automated text-mining of biomedical literature
Measurement: association by text-mining

Genes (66):
APOLD1, TEX30, KCTD5, APBA3, DIS3, PMEPA1, KRT20, MTRR, KRT7, LY6E, ADGRE5, ZNF135, NXN, SAMM50, TDG, ADH7, PODXL, SCRT1, MTHFD1, SLC19A1, APAF1, TP53, MYRF, ALDH3A1, KRAS,
PEG10, IL23R, ADH1A, GPNMB, MTR, YARS1, GSTM1, BAK1, EFNA1, ADH4, TYMS, SHMT1, DPYD, RECK, PROX1, HMOX2, NCOA1, LDHB, CRX, GAN, GSTT1, GSTT4, IL1R1, MTHFR, ACTA1,
POR, PER3, MALT1, ADH1B, GSTP1, CDSN, B3GAT1, KLK3, MICA, ALDH2, IFNB1, EPCAM, PMEL, KLRK1, CD55, PIK3CA
